tRNA dimethylallyltransferase activity
Saccharomyces cerevisiae S288C, Gene Ontology annotations

Catalysis of the reaction: adenosine(37) in tRNA + dimethylallyl diphosphate = N(6)-dimethylallyladenosine(37) in tRNA + diphosphate.

Identifier: GO:0052381
Synonyms: dimethylallyl-diphosphate:tRNA dimethylallyltransferase activity; tRNA N6-adenosine-37 dimethylallyltransferase activity
Parent terms: is a transferase activity, transferring alkyl or aryl (other than methyl) groups; is a catalytic activity, acting on a tRNA
Aspect: molecular function
Evidence codes: EXP inferred from experiment; IBA biological aspect of ancestor; IDA direct assay; IEA electronic annotation

Genes annotated directly (1):
- MOD5 (tRNA dimethylallyltransferase): enables, EXP PMID:10618371; IDA PMID:18852462; EXP PMID:21873461; EXP PMID:3031456; 3 more
